Organism: Sus scrofa
Source: Gene Ontology annotations
Aspect: biological process
Evidence codes: IEA electronic annotation

Genes annotated directly (1):
- SLC22A16 (solute carrier family 22 member 16): involved in, IEA

Further genes annotated to more specific terms (7):
- BEST1 (bestrophin 1)
- CHRM5 (cholinergic receptor muscarinic 5)
- HRH2 (histamine receptor H2)
- KCNQ1 (potassium voltage-gated channel subfamily Q member 1)
- SLC26A7 (solute carrier family 26 member 7)
- SLC51A (solute carrier family 51 member A)
- SLC51B (SLC51 subunit beta)

GO term: acid secretion
The controlled release of acid by a cell or a tissue.
Identifier: GO:0046717
Parent terms: is a secretion
Child terms with annotated genes: gastric acid secretion (4); gamma-aminobutyric acid secretion (1); bile acid secretion (2)
